histone H4 methyltransferase activity
Bos taurus, Gene Ontology annotations

Catalysis of the reaction: Catalysis of the reaction: S-adenosyl-L-methionine + a histone H4 = S-adenosyl-L-homocysteine + a methylated histone H4. Histone methylation generally occurs on either an arginine or a lysine residue.

Identifier: GO:0140939
Synonyms: histone H4 methylase activity; histone H4 methylation
Parent terms: is a histone methyltransferase activity
Child terms with annotated genes: histone H4K20 methyltransferase activity (10); histone H4R3 methyltransferase activity (4)
Aspect: molecular function
Evidence codes: IEA electronic annotation

Genes annotated directly (2):
- PRMT7 (protein arginine methyltransferase 7): enables, IEA
- PRMT8 (protein arginine methyltransferase 8): enables, IEA

Further genes annotated to more specific terms (13):
A0AAA9SSU7, G3X834, KMT5A, KMT5B, KMT5C, PRDM6, PRDM9, PRMT3, PRMT5, PRMT6, SETD4, SMYD5, TP53BP1
